# CEBPD (CCAAT enhancer binding protein delta)

Organism: Homo sapiens
Source: ChEA3, ReMap ChIP-seq library
Content: genes near the strongest ChIP-seq peaks of the factor, merged over experiments

Putative targets (1453):
FASN, CIRBP, H2AC7, H2BC7, H3C4, H4C5, MIDN, CIRBP-AS1, MT-ATP6, MT-ATP8, MT-TK, MT-CO3, MT-CO2, MT-TD, MT-TS1, MT-TG, MT-ND3, MT-TR, MT-ND4L, MT-CO1, MT-TY, MT-TC, MT-TN, MT-TA, MT-ND4,
MT-TW, H4C4, MT-ND2, MT-TM, MT-TQ, MT-TI, MT-ND1, MT-TH, MT-TL1, MT-TS2, MT-TL2, MT-ND5, MT-RNR2, FAM174C, MT-TV, H2BC8, H2AC8, MT-RNR1, MT-TF, MT-ND6, MT-TE, MT-CYB, ATP5F1D, DUS1L, MT-TT,
CCDC116, MT-TP, YDJC, SDF2L1, H2AC6, H2BC4, CBARP, SLC34A3, H4C9, H2AC11, RNF224, H3C6, H2BC11, CYSRT1, PNPLA2, MIR4530, MIR612, SNORA52, PIDD1, RNF208, RPLP2, PLEKHG2, CRACR2B, TUBB4B, ZFP36,
H4C11, NEAT1, H4C12, MIR301B, MIR130B, H3C2, H2BC12, H2BC14, H2AC14, H2AC4, H2AC12, BHLHE40-AS1, H4C2, RHOF, MIR3143, BHLHE40, CD151, H2BC15, LINC01089, H2BC6, SETD1B, H2AC15, H3C10, EFNA2, LINC01977,
IER2, STX10, RABL6, CBX4, CCDC183-AS1, SLC25A22, H2AC13, MILIP, MAFG, ARID3A, PYCR1, H2BC13, H2BC5, KISS1R, PANO1, MYADML2, NOTUM, NEK8, FKBP2, H1-4, PPP1R14B, TLCD1, H2BC3, CIMIP2A, H4C1,
SNORD4B, SNORD42A, ASPSCR1, ARHGDIA, R3HDM4, SNORD4A, PLCB3, H3C3, RFNG, H3C1, LRRC45, SIRT7, MIR4292, SNORD42B, CENPX, GPS1, CDT1, BBC3, VEGFB, RPL23A, MIR3188, P4HB, TNRC18, JUND, CCDC85B,
GPR137, IRF2BP1, HNRNPF, ERCC1, RAB34, FIBP, MIR6816, POLR2L, JUNB, CCDC183, NPB, RANBP1, CCDC106, TSPAN4, STPG3, PPM1N, PCYT2, TRMT2A, H1-1, H1-3, TCEA2, SOX18, DNAJC4, FOSB, RTN2,
AJM1, MIR5684, ALYREF, ANAPC11, SNORD3J, VASP, ZNF581, APRT, CEND1, CCDC9, ZNF580, H1-6, NDOR1, TMEM203, SNORD22, MIR3190, SNORD30, SNORD28, HSPA1A, HSPA1L, SNORD27, FTL, SNORD26, SNORD25, SNHG1,
SLC3A2, STPG3-AS1, FOSL1, SLC16A3, TPRN, PHPT1, ADAMTSL4-AS1, ETFB, ISG15, DBP, TRPT1, HES4, CLDN9, RAC3, CLDN6, NUDT22, NELFB, CYC1, TNFRSF12A, NFE2, MIR6787, TRIM8, COPZ1, ZBTB7A, DCXR,
WDR74, RNU2-2, RN7SL600P, SNORA77B, THOC6, CTSW, HCFC1R1, PIEZO1, HSPA1B, MCL1, LSM2, STUB1, JMJD8, ANTKMT, CLDND2, TMEM141, PROCA1, MAMDC4, METRN, MED29, WDR24, GP1BB, CBX8, RPS2, PAF1,
SNHG9, MALAT1, TRAF4, SNORA78, SNORA64, SNORA10, RN7SL473P, RNF151, ZNF784, FBXL16, PRDX2, RHBDL1, IQCN, MAF1, U2AF2, IRF2BP2, DUSP1, ZDHHC8, LENEP, BAD, NDUFB10, HES1, MIR21, ACTB, TBL3,
H4C3, ERF, GREP1, FLAD1, ZBTB7B, DDIT4-AS1, TRIM47, DDIT4, C6orf47, MIR4258, SNORA73B, H1-2, CKS1B, ESRRA, SHC1, RPL3L, SNHG32, HAGHL, CCDC78, AGRN, PIM3, ANKRD65, RNU6-450P, MRPL20, SNORA73A,
TMEM278, C6orf47-AS1, RPL18, WBP2, CSNK2B, RPS21, HSP90AB1, PPIL2, SNORD48, RN7SL657P, SPHK2, CATSPERZ, H4C6, MRPL28, BAX, EFEMP2, LIME1, NAB2, KHK, GPANK1, NKG7, GPAA1, SEPTIN5, SNHG3, RCC1,
TXNIP, CISD3, RNA5SP440, INTS11, CPTP, KCNK4, MIR6727, STX5, TAS1R3, RHOT2, MIR6821, ACAP3, PKMYT1, PUSL1, COX19, PHF23, NEMP1, WDR97, FTH1, MIR3189, GSK3A, SLC2A4RG, BAG6, DVL2, PGAP6,
APOM, SHARPIN, EMILIN1, SREBF1, SYNGAP1, KLF16, MIR4726, CUTA, MIR5189, RPS16, GABARAP, MIR6847, HNRNPA1, SNORD52, CBX5, SUPT5H, CCNL2, ATF4, RNASEH2A, EXOSC4, TYMP, MIR126, FOS, MYPOP, C20orf204,
CNN2, UCKL1, FGFR3, SCO2, CTDSP1, OST4, MIR4647, GDF15, CYP2W1, DDAH2, ABHD17A, MIR6886, FBXL18, TUBB, LINC01770, RNU6-2, CLIC1, NME4, TMEM259, AGPAT2, NOXO1, GFER, CA11, MSH5, MIR6808,
MSH5-SAPCD1, VWA1, MRGBP, ZFP36L2, TRMT112, PRDX5, LY6G5B, TMUB1, ZNF48, GSE1, PRR7, PRR7-AS1, TM7SF2, RN7SL215P, MHENCR, RNU6-9, DLGAP1-AS2, LRRC25, LBX2-AS1, FASTK, MIR324, GMEB2, UCKL1-AS1, GATD1, PHF1,
CIMAP1B, LBX2, TPGS1, MED16, AGAP3, SLC22A31, SMIM1, MARCHF9, VARS1, PFN1, LAMA5, MIR5188, ZNF512B, MLLT6, PHF13, LINC01126, CDK4, ENO3, MDC1, ZFP36L1, H2AC16, LRP1, SACK1E, BSG, CIC,
APOC1, ABCA7, AGER, H1-5, OGFR, MIR4257, KLHL21, SSBP4, CDC34, UBC, C19orf25, OGFR-AS1, MIR26B, STMN3, RTEL1, ID1, ZNHIT2, LSM4, SNORD96A, TUBB3, HEXIM1, GPX4, SERPINE1, OAZ1, VSIG10L,
MIR483, MIR6726, JSRP1, MIR6833, BCOR, SNORD95, PCGF1, DLG4, MIR3193, WDR18, IGF2BP1, UBE2I, HEXIM2, ICAM5, PGP, NACC1, DVL1, RTEL1-TNFRSF6B, RAD23A, RNF5, POLR2E, AGPAT1, BRICD5, EMD, IER3-AS1,
MIR4734, FLOT1, MIR4745, PBX2, SERTAD3, FDPS, IER3, SLC35B2, MSRB1, MIR6515, CCDC57, SYNGR3, VPS28, LINC01220, ICAM4, PYGO2, MYL11, TRMT1, CXXC5-AS1, SERTAD1, UNC13D, DGAT1, SNORA33, CALR, MIR6893,
ADAMTSL4, SNORD100, CCDC142, RNU6-927P, TBC1D10B, FOXA3, TONSL-AS1, MRPL49, TTC31, BICDL2, DLGAP1-AS1, FAU, ANKRD23, ARFRP1, ANKRD39, AGBL5-IT1, E4F1, MIR3187, H3C11, SNORD101, H2AC25, PCBP1, PERM1, ZFPM1, SNORA57,
TONSL, CSKMT, H2BC26, ZGPAT, NFIC, C11orf98, FLNA, REEP6, PCSK4, GZMM, ELP5, CBX3, MAZ, DECR2, RN7SL574P, LINC02482, PAQR4, RPS12, ZNF778, INAFM1, HNRNPA2B1, MADCAM1, NOL4L-DT, CXXC5, SNORD60,
SNHG19, H4C13, MIR6088, MIR92A1, RGL2, RPL10, TRAF7, MIR19B1, LY6G6C, MIR20A, SYMPK, GRIN3B, MIR19A, TRIB3, GADD45A, MIR18A, MIR17, SEPTIN1, STAT6, CTDNEP1, PLTP, RN7SL353P, MIR4638, RUSC1, RNU2-62P,
MIR22HG, TRIM41, APOE, TLX2, MIR6848, WDR81, TMEM198, DBN1, CHPF, ACADVL, TNFRSF14, EGFL7, RPS19BP1, PTBP1, PKLR, ZNF865, P2RY11, ARHGAP45, IGF2-AS, RACK1, H4C7, GPR108, TRIP10, FBXO31, MIR6791,
TGFBR3L, SNORD105B, SETD1A, UQCC3, FAAP20, PRRT2, FARSA, SNORD105, TNFRSF14-AS1, CABLES2, C1QTNF12, HMGA1, PTMA, PPAN, PPAN-P2RY11, SLC33A2, UBE2J2, ABCB6, MIR4321, WDR90, JARID2, LINC01786, SCNN1D, MAP1LC3B, TRNP1,
JARID2-AS1, NQO2, LINC01011, MIR17HG, GPT, CIAO3, PCIF1, ORAI3, SNORA70, RNU6-950P, MAP2K7, MIR6835, COL9A3, MIR4666A, MLST8, IGF2, ADAP1, MIR6834, CFL1, TRIM65, AMH, TMEM134, ASIC4, MPIG6B, SLC38A2,
SERPINF2, SMAD3, MC1R, WDR46, PCGF2, CYP27B1, H2AC17, H3C12, PFDN6, H2BC17, C3, MIR6721, MIR647, MRPL53, MIR3128, MIR4754, RPS5, C11orf68, ANGPTL6, ZNF775, DRAP1, GGNBP2, LBHD1, HJV, SLC29A1,
MIR22, INTS5, SNAPC2, ZNF837, SPAG7, MXRA8, RUSC1-AS1, MIR1244-1, LRRC23, AGBL5-AS1, DDX39A, AXIN1, GPSM3, LY6G5C, SLC39A4, FARSA-AS1, CASKIN1, CEP95, ZNF487, MIR1914, SNORA48, VAMP5, EIF4A1, MIR6873, MYO19,
FIZ1, FRMD8, GADD45GIP1, MIR5047, RNU6-118P, HNRNPL, MIR3064, EDF1, SNORD10, CD68, NRSN2-AS1, PPP1R35, DPM2, SNORA67, TNFRSF6B, CATSPERH, TNFRSF1A, VPS51, MIR3132, B3GALT6, ZGLP1, PCBP1-AS1, PAGR1, BEST1, VEGFA,
EEF1AKMT3, ICAM1, LINC02139, SDF4, ABHD16A, SLC25A11, LY6G6D, MOGS, MIR6864, NRSN2, AMN1, NCAPH2, FSTL3, MIR4646, KLF6, PPP1R27, TPI1, NOL4L, LY6G6F, SCAMP4, CDK5, DUSP9, MIR6865, DDX5, LY6G6E,
ESYT1, RNF167, SCRT1, ZC3H10, ADAT3, ZFTRAF1, KREMEN2, MPDU1, MIR6751, LMF2, PLEKHN1, ZNF524, RPS11, GASAL1, MIR33B, MIR4761, KIFC2, ACY1, ABHD14B, RNF225, CARHSP1, RPL8, PIP5KL1, MIR6850, GNB1,
RNU7-26P, SAMD10, FERMT3, HRC, PLPPR3, RN7SL391P, SNORD35B, LZTS2, RRM2, METTL1, SPHK1, MIR6777, H3C7, H2BC21, H2AC20, AGAP2, SNORD35A, SLC4A2, RPL41, BAIAP3, SNORD34, SNORD33, ZNF517, PTOV1-AS2, EXOC3L4,
SLC25A45, PER1, MINCR, POLG2, EHD1, SNORD32A, LINC00184, KLHL17, PIM1, BOLA1, LINC02481, H2AC21, ABHD14A-ACY1, EME2, SPC24, MRPS34, REXO1, DNASE1L2, EEF1A1, ISYNA1, HCG20, ATG9A, ANKZF1, MIR1306, FOXH1,
PCBP4, NOC2L, REPIN1, SMIM29, RN7SL513P, FDX2, SESN2, NME3, CALML6, REX1BD, PGPEP1, NTMT1, PRPSAP1, GANAB, PPP1R16A, MIR150, SAMD1, RPL13A, TRIB1, C19orf67, JMJD6, METTL23, ZBTB48, NUBP2, MIR3618,
PSMB3, APOB, SEMA4C, SNAI3, AURKAIP1, PRSS57, TBC1D17, MIR5004, H2BC9, ZNF34, CEBPB, CDC42EP1, FUOM, TANGO2, ARVCF, LMNTD2, VAMP2, TBL2, NAGLU, RASSF7, PLCXD1, MIR6782, CTXN1, ST6GALNAC4, ZCWPW1,
DALRD3, CEBPB-AS1, EGFL8, MIR191, S100P, TLCD2, HSD17B1, PRPF6, MIR6813, GPR152, UBTF, NDUFAF3, NDRG2, ANKMY1, MEPCE, CABP4, MYL6B, MIR425, ENO1-AS1, SCARB1, MCRIP1, CD7, LRRC8E, AZU1, ARHGEF40,
MIR192, ENO1, JUP, MROH6, ZNF764, SLC16A5, GSDMD, PDLIM7, RNPEPL1, MIR194-2, PIGW, RARA-AS1, PNKP, MIR1199, NDUFA11, ZNF696, AKT1S1, APOC4, APOC4-APOC2, MYMX, LINC00659, LDLR, NAPRT, TAF6, MBLAC1,
CNPY4, MISP3, ABHD14A, MIR6832, IFI35, VMAC, RECQL4, MNT, ZFPL1, TRPM4, CDCA5, GATA2-AS1, RNF181, DHRS3, CDC42EP4, LRRC14, ZNF771, GALE, MIR5695, RNA5SP463, ATP6V0C, MVP, SKI, TAPBP, TMEM52,
WBP1, MIR4309, TLE3, SYVN1, PRAP1, PRM1, GP6, H2AX, CD2BP2, COASY, PRM2, SCN1B, LINC01970, SYCE2, LINC02323, CORO1B, MIR23A, MRPS18B, EEF1D, SOX12, LINC00880, SCYL1, NOL3, SNORD88B, DQX1,
NR0B2, KLHDC7B, SNX22, MIR27A, TIGD5, MIR4749, SNORD88A, RN7SL395P, AHSG, MIR24-2, MDC1-AS1, MCM7, AP4M1, CPSF1, HMBS, MIR194-2HG, SENP3-EIF4A1, NANOS3, CORO7-PAM16, SLC2A1-DT, ID2, MUS81, EIF3G, TECR, MIR1908,
PRM3, SLC6A9, SLC2A1, CMIP, LINC02560, PLEKHJ1, GATA2, PPP1R10, ATXN7L3, KIF22, ZNF747, PPFIA3, NHERF1, CCDC88B, MIR3615, B3GALT4, MATCAP1, PYCR3, SLC11A1, RN7SL126P, C19orf73, P3H4, MIR210, UBXN1, ZNF598,
NXF1, SNORD88C, MIR6728, FKBP10, NPW, MPND, PRCC, MIR210HG, TNFRSF25, RHOG, RN7SKP175, TMA7, SAPCD2, MIR661, SENP3, MIR4444-1, PALM, RNU6-850P, CCDC51, ID2-AS1, CAPN10-DT, CAPN10, VAT1, SLC38A3, MIF4GD,
NEURL2, HNRNPA3, INHA, STAP2, ZC3H3, RND2, ECH1, UAP1L1, SF3A2, TNP2, MMP25, MLLT10, TMEM258, FEN1, FADS2, MIR611, RNU6-384P, C1orf35, SPEN, GALK1, CTSB, GYS1, SOX15, PBXIP1, C19orf48P,
MRPL43, SERPINB6, EIF5, SPACA4, AMDHD2, CCND1, TWNK, VEZF1, SERPINA1, MIR106B, RUVBL2, TBC1D14, OBSL1, MIR93, RNU6-304P, MYL6, MIR25, HSF4, NHLRC4, PIGQ, MBD6, ACTL10, DDIT3, RNU6-866P, RAVER1,
FCGRT, MIR4738, ABALON, ZNF584, GNAI2, MIEF1, MIR7155, MIR6737, CRTC2, SKIDA1, ST6GALNAC6, MIR6789, RNU7-1, HLA-DMA, ATP5IF1, UNK, SNORA28, CTSA, MIR5787, HTRA2, PRX, LIM2, PUF60, LYPLA2, PTOV1-AS1,
PTPN6, BRD2, TCIRG1, C12orf57, H3-4, MIR616, INO80B-WBP1, PTPRCAP, VWA7, INO80B, APOC2, MLX, BCL3, LTBP3, GAMT, MFSD11, MRPL55, MRPL38, NECAB3, DUSP28, AUP1, CORO7, C2CD2L, DNAJA3, RAB40C,
C20orf144, GLI4, SLC25A1, MIR3646, PTPA, SPRY4-AS1, ACIN1, CRAT, ANG, RNASE4, SNORD83B, MIR636, HCN2, PLXNB1, C14orf119, SLC1A5, SPSB3, ASIC3, TNFSF13, AIP, SAPCD1, TSPAN31, HPN, PLCD3, PTOV1,
ETV2, VIL1, MADD, NFKBIE, POLR3GL, TRIM7, COPS6, ZNRD2-DT, ZNRD2, NR1D1, SSNA1, BCL2L1, CREB3L4, ANKRD34A, FBXL19-AS1, AGBL5, H3-3B, ZBTB22, RNF126, TOMM40, FBXL19, GSN-AS1, SNORD37, SPRY4, MIR6514,
TMEM223, SNORD118, USP3, PTMS, MIR4691, ANAPC2, RARA, TAFAZZIN, SPSB2, NR2F6, IL17RC, RN7SL219P, ZMYND8, RPL29, USP39, CBX2, RHOC, THAP3, DYNLT4, SLC39A1, VAMP8, GGCX, FAM89B, SNORD83A, PCK1,
TMEM179B, MIR6748, TSEN34, MGAT4B, DAND5, PDXP, MBOAT7, U2AF1L4, SRSF2, SAPCD1-AS1, MIR7113, PSENEN, SNORA50C, CAPS, FSCN1, GLIS2, PRR35, RNF166, DGCR8, SNORD104, TMEM150A, CTU2, BTBD19, OPLAH, SNHG25,
SPATA25, IGFALS, MLF2, MIR6883, TRIM28, C9orf50, RNA5SP473, IGFLR1, RGS19, ARID1A, TRADD, RPL27, SQSTM1, ACBD4, GTPBP1, MXRA7, RN7SL525P, PDE4A, DNASE1L1, EPHA2, ACP2, IMPDH2, TMEM59L, LINC01273, ZMIZ1,
LRRC47, LIN37, FBXL8, CISH, CSNK1D, RPS6KB2-AS1, PLD1, COX6B1, MAPKAPK3, RN7SL470P, OPRL1, ZNF497, IL17RE, UBA52, CRLF1, UPK2, FZD5, LRRC56, MIR1227, PXN-AS1, HRAS, MIR3620, RPLP0, NDUFS8, PLK3,
MIR185, ATRIP, ZMIZ1-AS1, RNU6-882P, BCL9L, MIR6750, NR1H3, JOSD1, MIR6807, TMEM107, EEF2, DAZAP1, CDC37, CHMP2A, EXOC3L1, SNORD99, ZCCHC8, MYO18A, AIFM3, LINC01311, RNF207, KLF3-AS1, SNORA61, NDUFS7, SNORA44,
APC2, TACC3, CAMK2N1, ZBTB12, TMEM277P, TMEM129, GFUS, KLF3, DOK3, MCRIP2, PEAK3, FST, PA2G4, KDM6B, LINC02288, TRIM52, MAFK, MIEN1, TRIM52-AS1, SOCS1, CLDN7, ATAT1, MIR3944, LINC01132, FGL1,
C2, PTP4A2, GGA3, EHMT2, DAPK3, METTL26, LZTR1, XBP1, USP5, NAA80, HYAL3, CDCA3, ZBTB45, BAHCC1, MIR7114, SIN3A, UBALD2, YWHAZ, BEST2, DNAJC8, SLC18B1, SNHG12, ENTPD8, MRPL24, FLT3LG,
IFRD2, PALM3, JPH4, NAT9, WDR6, SNORD43, MRPS7, TOR4A, MIR4692, SLC38A12, E2F1, MIR639, RPS9, SLC37A4, EHBP1L1, NCOA4, C19orf84, MIR6753, B4GALT1-AS1, LYL1, PHRF1, BCR, DNAJB1, NFIL3, PPIB,
B4GALT1, MAN1B1-DT, LINC01637, SOS1, KDF1, GRB7, E2F4, LAMTOR4, PHF21A, MAN1B1, ACP4, LIN7B, MIR4728, IRF2BPL, JUN, ZNF768, ZNF787, SLC17A9, GMPPA, CGREF1, CCNL1, RPL22, ECHS1, PSD, UBE2M,
ZSWIM1, PRR36, DEF8
